# GMP binding

Organism: Rattus norvegicus
Source: Gene Ontology annotations
Aspect: molecular function
Evidence codes: IDA direct assay; ISO sequence orthology; ISS sequence or structural similarity

Binding to GMP, guanosine monophosphate.

Genes annotated directly (4):
- Gbp1 (guanylate binding protein 1): enables, ISO
- Kras (KRAS proto-oncogene, GTPase): enables, IDA PMID:12594205
- Mpped2 (metallophosphoesterase domain containing 2): enables, IDA PMID:21824479
- Rab26 (RAB26, member RAS oncogene family): enables, ISS; ISO

Identifier: GO:0019002
Parent terms: is a guanyl ribonucleotide binding; is a anion binding
